L-proline transmembrane transporter activity
Homo sapiens, Harmonizome dataset GO Molecular Function Annotations 2023

Catalysis of the transfer of L-proline from one side of a membrane to the other. L-proline is pyrrolidine-2-carboxylic acid. (Gene Ontology, GO_0015193)

Link: http://amigo.geneontology.org/amigo/term/GO:0015193
Set type: molecular function
Association: gene-molecular function associations from curated gene annotations
Measurement: association by literature curation

Genes (8):
- SLC1A4 (solute carrier family 1 member 4)
- SLC36A1 (solute carrier family 36 member 1)
- SLC36A2 (solute carrier family 36 member 2)
- SLC36A3 (solute carrier family 36 member 3)
- SLC36A4 (solute carrier family 36 member 4)
- SLC6A14 (solute carrier family 6 member 14)
- SLC6A20 (solute carrier family 6 member 20)
- SLC6A7 (solute carrier family 6 member 7)
